Relations of Homo sapiens SOAT1 in MSigDB transcription factor motif sets, through Pathway Commons

SOAT1 has its expression controlled by AHR; CEBPG; CUX1; E2F1; E2F4; E4F1; LEF1; MYOD1; NF1; PAX3; RB1; TCF3; TFDP1; TFDP2; TP53; VSX1; ZHX2; ZNF384.